Organism: Candida dubliniensis CD36
Source: Gene Ontology annotations
Aspect: biological process
Evidence codes: IEA electronic annotation

Genes annotated directly (1):
- CD36_28670 (uncharacterized protein): acts upstream of or within, IEA

GO term: actin filament severing
The process in which an actin filament is broken down into smaller filaments.
Identifier: GO:0051014
Synonyms: F-actin severing
Parent terms: is a actin filament-based process
